# ZNF846 (zinc finger protein 846)

Organism: Homo sapiens
Source: ChEA3 tissue library, lymphatic
Content: genes co-expressed with the factor in samples of this tissue

Co-expressed genes (300):
GLB1L3, IYD, KIAA2012, EPC1, SYNPO2L, MAPKAPK5, USP49, PTENP1, RP1-217P22.2, TINCR, TRIM72, TSPAN10, MRLN, XKR4, WDR93, ZNF519, SCAND2P, CSPG4P12, ZC3H6, DUOX1, ZNF891, ZNF529, HSD17B13, SLITRK5, ZNF493,
VPS53, SLC35E3, TRIM73, RPAIN, C12orf60, ZNF404, MED28, CTD-2554C21.2, FAM227A, PRR13P5, NOS2P3, ZNF814, HNRNPA1P54, RP11-44F14.1, MPV17L, ZNF273, PFN1P2, ZNF382, RRN3P1, GCC2, SLCO5A1, GDPGP1, RP11-58E21.1, SLC35A3, DISP2,
ZNF605, ZNF383, ZNF765, TIMM23B, RSKR, CFAP70, ZNF417, WDR97, AK9, OLA1P3, L3MBTL1, HLA-V, SHISA9, RP11-467J12.4, ODAD1, ZFP42, C2orf92, TPH1, IPO5P1, PAGE5, ACSF3, SACK1F, NKAP, ABRAXAS1, KRABD5,
ANKRD18A, ZNF793, ZNF785, ZNF283, GABPB2, ZNF141, NEGR1, ZSCAN5A, ZNF431, MFSD11, PAQR5, GUSBP2, RP11-74M13.4, ALG14, RP11-2I17.1, ZNF26, ZYG11A, CCDC30, CFAP221, TPTEP1, ZBTB8B, KCNJ4, SMIM31, WHAMMP3, HYPK,
TRMT44, RRN3P3, C2CD3, ZNF766, FAM221A, PHKG1, VSTM4, HMGB1P21, ZNF596, MED15P9, AC010287.1, ZNF385C, ACOT11, PIGL, CCDC144NL, GALR1, DMAC2L, ZNF875, DDX25, BMS1P1, RP11-1023L17.1, IGFL4, RPL23AP64, THAP9, TUT4,
ZNF345, RP11-345P4.6, SMG1, MTRFR, RP11-252A24.2, DNASE1, TAS2R4, FBXW10, MGAT4C, RP11-10O17.1, RP3-454G6.2, SCN3A, SETD4, CIMIP5, PEX1, ZNF626, TRMT10B, RP11-346I3.2, POU5F1B, LRRD1, PPIAL4G, TERF1, BCLAF3, LRRC37B, PCDHGB6,
DPY19L2P2, AC005154.7, AC019109.1, FSIP2, HLA-L, GUSBP3, ZNF286B, XXBAC-BCX105G6.12, CHRNA5, SUZ12P1, ZNF426, CEP126, ETFBKMT, LRTOMT, HNRNPA1P40, TM4SF19, ZNF839, NSUN6, CDH7, TRIM41, GRIN2A, RP11-12A20.6, IQANK1, TTC34, LRCH3,
GPR37L1, GTF2IP20, CYP27C1, ADCY10P1, ZNF549, SIAH1, FRRS1L, COA1, SCLY, MYLK3, RP11-146B14.1, GREP1, E2F3P2, ZBTB25, ACSL6, ARHGEF38, CACNB4, IGHVII-28-2, RBM15, GTF2IP7, ATOSA, CCDC122, RPL13AP6, TBC1D32, RP11-632K20.7,
DLEU1, ZNF506, RP11-466F5.6, TMCO5B, WDR17, SCG3, ZNF43, RIC3, ZNF559, KCNJ6, HLA-DPB2, PEX5L, DET1, IQCH, MTHFD2L, NBPF12, WTIP, NANOG, ZNF587, SETBP1, RCAN3, ZNF329, ZNF44, TAC4, PTMAP5,
RIMS2, LRRC37A5P, AC245100.1, MYOM3, NEFL, PGM5P2, RP11-307A17.2, PKD2L2, SPDYE15, ZNF708, TEX9, SPDYE6, MTERF1, TMEM120B, LMO7, TLL2, GTF2I, AP000347.2, CTD-3105H18.18, ASXL3, RP5-1063M23.3, C15orf40, KRTAP5-11, ZNF667, CFAP97D1,
ACYP2, XKR5, TMEM145, OPHN1, TVP23C, HEATR4, SLC16A7, RAD51B, ZNF969P, SLC71A3P, EDRF1, ZNF66, ZC3H12B, SLC36A2, CTD-2206N4.4, SALL2, ZNF674, CROCCP3, PTPRVP, SPATA31A7, MROH7, CTD-3105H18.14, MLIP, RP11-503N18.5, ZNF546,
EBPL, ZNF433, DNAJC27, EYA1, GNB5, FOXL2NB, RP11-451G4.2, STK33, FBXO24, GANC, RP11-1016B18.1, ZNF70, ITSN2, TULP4, FRG1HP, PPP2R2D, TCERG1L, ZNF525, RP3-370M22.8, GTF2IP12, GPR61, SAG, ZNF566, MCMDC2, MPIG6B
